Set: CREBL2 human tf ARCHS4 coexpression
Species: Homo sapiens
Database: Enrichr library ARCHS4 TFs Coexp
Set type: genes whose expression correlates most with the named gene across public RNA-seq samples
Resource: http://amp.pharm.mssm.edu/archs4

Genes (299):
FURIN, DELE1, MFSD1, TMT1A, PLBD1, CTSB, EXOC7, EPB41L3, MOB3C, PGAP6, NPC2, TDP2, CCR5, ST6GALNAC4P1, MAOB, NID1, NUP133, ARHGEF11, EMILIN2, C7, KCTD12, USF2, DMRT1, EPB41L4B, RAB5B,
TMEM51, FGL2, IFI30, CCR1, FCGR2B, UHMK1, PLAGL1, CD84, PPM1M, MAN2B1, ZBTB4, ALDH2, DPYD, MINK1, CD14, ENG, AGO4, TNFSF12, POLR2MP1, HEXB, LRP1, FAM199X, DCN, KLHL5, CTDSP2,
RHOQ, PDXK, ZNRF2, LNX1, THRA, ZNF501, LILRB4, FLVCR2, PLEKHO2, CD81, FCGRT, CTAGE7P, CXCL16, SLCO2B1, TGOLN2, VSIG4, LUZP4, CSF1R, ATP6V1B2, FNIP2, TNS3, CERT1, PCED1B, ABHD14B, TDRD6,
CACNA2D2, MTND4P11, NUCB1, FPR3, PTPN12, SLC30A1, MAOA, IFNGR2, CTSD, ZFTRAF1, TPP1, MAN1C1, PELI3, TRAK2, ANXA11, ITM2B, WASL, MVP, SGCG, MATR3, HEATR5B, TBC1D4, LDLRAP1, LHFPL2, RIPK1,
EFR3A, USP40, CMKLR1, TEF, TMEM61, PDE3B, TMEM127, RP11-126O22.1, LPIN2, KCNQ1, TNFSF13, MS4A7, RP11-535M15.2, RGL1, EFCAB14, ZC3H11A, LGMN, MRC1, MS4A4A, PDCD6IP, SAMHD1, SOS1, SYNJ1, DMXL1, CTSH,
PIK3AP1, CTSL, NR1D2, ALAS1, RNF11, SLC25A28, EGFLAM, RAB3GAP1, NCSTN, CTB-167G5.7, ACP2, CNTNAP3P2, SIRPA, CAPG, TJP2, CD163, OGFRL1, PAPSS2, LTA4H, ISY1-RAB43, TGFBR2, RAI2, NPL, OSR2, SMPDL3A,
ABR, MAFB, RP5-1052I5.2, COL15A1, ASAH1, PTPRJ, RAPGEF1, FBXW2, IL13RA1, UTP14A, C1QTNF3-AMACR, PI4K2A, ZNF222, ARK2N, KTN1, KLF9, TPRG1L, APOL6, APH1A, PICALM, CD302, HDAC5, ASAP1, NAGA, RAB20,
TOM1, PACSIN2, MTMR3, GRINA, KCNK13, CD4, RNF17, GPNMB, ADA2, SCARB2, ABHD2, C1QA, TLN1, SLAMF8, IL10RA, DOCK11, HORMAD1, MINDY1, DSE, CDC50A, UBE2Z, C1QC, GIMAP8, NPTN, CHGB,
RP11-30L15.4, KLF13, BTBD3, CTSZ, DAZL, CRK, C3AR1, FAM3C, TMEM123, LIPA, NAGLU, SREK1IP1, LAMP1, IGF2R, PNPLA6, CPE, PRKCD, NFE2L2, VAMP3, ELOBP4, DCAF4L2, M6PR, CYFIP1, VASH1, CD68,
IQGAP1, TAB2, TREM2, MYZAP, CTD-2165H16.3, SLC15A3, PLEKHM2, C1QB, NCEH1, CREG1, CALCOCO1, MSR1, TPT1, SCPEP1, GTF2IP4, UTF1, ANKH, DBNL, MGAT5, PLA2G7, TBC1D2B, THSD1, TRAM1, BMPR2, PSAP,
DIXDC1, TMEM87B, MID2, TLR4, GRN, RETSAT, SIGLEC1, USP12, VPS13C, ITPRIPL2, LACC1, PLD2, CHMP4B, CTSS, TRANK1, CYBB, GM2A, GPHA2, FRG1FP, GPBP1L1, PCGF5, CNTLN, ACP5, VN1R87P, STOM,
GASK1B, NEMP2, TXNDC12, UBL3, GLUD1, SNX12, ARHGAP31, ATF7, STK33P1, JADE2, RNF13, CTC-250P20.2, MGAT1, KIAA0930, ITGAM, CYP27A1, OXSR1, CSGALNACT1, ZFYVE28, C1orf115, SLC44A3, CD86, RNF112, TMX4
